# Secondary Microcephaly

Organism: Homo sapiens
Source: Harmonizome dataset DisGeNET Gene-Disease Associations
Set type: disease
Association: gene-disease associations curated from genetic association studies
Measurement: genetic association by data aggregation from genome-wide association and other genetic association studies

Genes (13):
- RARS2 (arginyl-tRNA synthetase 2, mitochondrial)
- PEX6 (peroxisomal biogenesis factor 6)
- RUSC2 (RUN and SH3 domain containing 2)
- HUWE1 (HECT, UBA and WWE domain containing E3 ubiquitin protein ligase 1)
- MTM1 (myotubularin 1)
- FOXG1 (forkhead box G1)
- BPTF (bromodomain PHD finger transcription factor)
- ARFGEF2 (ARF guanine nucleotide exchange factor 2)
- DYRK1A (dual specificity tyrosine phosphorylation regulated kinase 1A)
- MECP2 (methyl-CpG binding protein 2)
- KCNQ1 (potassium voltage-gated channel subfamily Q member 1)
- SLC9A6 (solute carrier family 9 member A6)
- NACC1 (nucleus accumbens associated 1)

Link: https://www.disgenet.org/browser/0/1/0/C0431352
